Compound: TETRAMETHYLAMMONIUM
Species: Homo sapiens
Database: DGIdb

Targets (18):
- KCNQ2 (potassium voltage-gated channel subfamily Q member 2): blocker; GuideToPharmacology
- KCNQ5 (potassium voltage-gated channel subfamily Q member 5): blocker; GuideToPharmacology
- KCNN1 (potassium calcium-activated channel subfamily N member 1): blocker; GuideToPharmacology
- KCNJ4 (potassium inwardly rectifying channel subfamily J member 4): blocker; GuideToPharmacology
- KCNMA1 (potassium calcium-activated channel subfamily M alpha 1): blocker; GuideToPharmacology
- KCNA6 (potassium voltage-gated channel subfamily A member 6): blocker; GuideToPharmacology
- KCNT2 (potassium sodium-activated channel subfamily T member 2): blocker; GuideToPharmacology
- SLC47A2 (solute carrier family 47 member 2): GuideToPharmacology
- KCNQ3 (potassium voltage-gated channel subfamily Q member 3): blocker; GuideToPharmacology
- KCNA7 (potassium voltage-gated channel subfamily A member 7): blocker; GuideToPharmacology
- KCNB2 (potassium voltage-gated channel subfamily B member 2): blocker; GuideToPharmacology
- KCNN2 (potassium calcium-activated channel subfamily N member 2): blocker; GuideToPharmacology
- SLC47A1 (solute carrier family 47 member 1): GuideToPharmacology
- KCNQ4 (potassium voltage-gated channel subfamily Q member 4): blocker; GuideToPharmacology
- KCNN3 (potassium calcium-activated channel subfamily N member 3): blocker; GuideToPharmacology
- KCND1 (potassium voltage-gated channel subfamily D member 1): blocker; GuideToPharmacology
- SLC22A1 (solute carrier family 22 member 1): DTC
- KCNA10 (potassium voltage-gated channel subfamily A member 10): blocker; GuideToPharmacology
